NR3C2 (nuclear receptor subfamily 3 group C member 2)
Homo sapiens, GTRD 20.06

Method: at least one ChIP-seq meta-cluster of the factor in the promoter, -1000 to +100 bp from the transcription start site

Bound genes (1):
- ENSG00000262352
